Disease: hereditary spastic paraplegia 72B
Species: Drosophila melanogaster
Database: Alliance of Genome Resources disease annotations
Description: A hereditary spastic paraplegia that has material basis in compound heterozygous mutation in the REEP2 gene on chromosome 5q31.
Identifier: DOID:0070642
Synonyms: autosomal recessive spastic paraplegia type 72; spastic paraplegia 72, autosomal recessive; spastic paraplegia 72B; spastic paraplegia 72B, autosomal recessive; SPG72B
Parent terms: is a autosomal recessive disease; is a hereditary spastic paraplegia
Evidence codes: IEA electronic annotation

Associated genes (1):
- ReepA (Receptor expression enhancing protein A): implicated via orthology, IEA based on REEP2 (Hsa)
